negative regulation of mitochondrial DNA metabolic process
Aspergillus nidulans FGSC A4, Gene Ontology annotations

Any process that stops, prevents or reduces the frequency, rate or extent of mitochondrial DNA metabolic process.

Identifier: GO:1901859
Synonyms: down regulation of mitochondrial DNA metabolic process; down regulation of mitochondrial DNA metabolism; down regulation of mtDNA metabolic process; down regulation of mtDNA metabolism; down-regulation of mitochondrial DNA metabolic process; down-regulation of mitochondrial DNA metabolism
Parent terms: is a negative regulation of DNA metabolic process; is a regulation of mitochondrial DNA metabolic process
Regulates: negatively regulates mitochondrial DNA metabolic process
Aspect: biological process
Evidence codes: IEA electronic annotation

Genes annotated directly (2):
- ANIA_01892 (protein transporter TIM17): involved in, IEA
- ANIA_02526 (ketol-acid reductoisomerase): involved in, IEA
